Ubiquitin specific peptidases (USP)
Homo sapiens, HGNC gene groups

References: PMID:22616864.

Identifier: HGNC group 366
Parent terms: subgroup of Deubiquinating enzymes

Members (56):
USP2, USP30, USP11, USP3, USP9Y, CYLD, USP48, USP45, USP50, USP20, USP6, USP10, USP39, USP18, USP42, USP4, USP16, USP32, USP1, USP13, USP17L2, USP29, USP35, USP24, USP49,
USP19, USP31, USP53, USP27X, USP15, USP40, USP37, USP46, USP9X, USP28, USP51, USP21, USP26, USP12, USP38, USP33, USP54, USP43, USP34, USP14, USP7, USP8, USP44, USP41P, USP47,
USPL1, USP22, PAN2, USP5, USP25, USP36
